Organism: Xenopus laevis
Source: Alliance of Genome Resources disease annotations
Evidence codes: IEA electronic annotation

Associated genes (2):
- fxr1.L (FMR1 autosomal homolog 1 L homeolog): implicated via orthology, IEA based on FXR1 (Hsa)
- fxr1.S (FMR1 autosomal homolog 1 S homeolog): implicated via orthology, IEA based on FXR1 (Hsa)

Disease: congenital myopathy 9A
A congenital myopathy that is characterized by neonatal hypotonia, poor feeding, fractures of the long bones, and respiratory insufficiency and that has material basis in homozygous mutation in the FXR1 gene on chromosome 3q28.
Identifier: DOID:0081343
Synonyms: CMYO9A; CMYP9A; congenital myopathy 9A with respiratory insufficiency and bone fractures; congenital myopathy with respiratory insufficiency and bone fractures; MYORIBF
Parent terms: is a autosomal recessive disease; is a congenital myopathy; is a respiratory failure; is a Bone Fractures
